GO term: aerobic respiration
Species: Candida albicans SC5314
Database: Gene Ontology annotations
Description: The enzymatic release of energy from inorganic and organic compounds (especially carbohydrates and fats) which requires oxygen as the terminal electron acceptor.
Identifier: GO:0009060
Parent terms: is a cellular respiration
Child terms with annotated genes: pyruvate decarboxylation to acetyl-CoA (4); glycolytic process (17); tricarboxylic acid cycle (21); oxidative phosphorylation (49); alternative respiration (8); aerobic electron transport chain (44)
Aspect: biological process
Evidence codes: IBA biological aspect of ancestor; IEA electronic annotation; IGI genetic interaction; IMP mutant phenotype; NAS non-traceable author statement; TAS traceable author statement

Genes annotated directly (7):
- CAALFM_C203450WA (uncharacterized protein): acts upstream of or within, IMP PMID:20141603
- COX5 (cytochrome c oxidase subunit Va): acts upstream of or within, TAS PMID:16215174
- CYC3 (holocytochrome c synthase): acts upstream of or within, IGI with SGD:S000000037 PMID:9786186; IMP PMID:9786186
- MRF1 (Mrf1p): acts upstream of or within, NAS PMID:15273122
- MRPS9 (mitochondrial 37S ribosomal protein uS9m): acts upstream of or within, IGI PMID:10029992
- NDH51 (Ndh51p): acts upstream of or within, IMP PMID:12081465
- SUV3 (ATP-dependent RNA helicase): acts upstream of or within, IMP PMID:14663094

Genes annotated directly: acts upstream of or within, IEA (4):
- CM_00250W
- CM_00230W
- CM_00220W
- CM_00240W

Genes annotated directly: involved in, IBA (6):
- COR1
- NAD1 (NADH dehydrogenase subunit 1)
- COX1
- NAD4 (NADH dehydrogenase subunit 4)
- FESUR1 (Fesur1p)
- SDH2 (succinate dehydrogenase iron-sulfur protein subunit)

Further genes annotated to more specific terms (89):
NAD3, ATP2, CAALFM_C201690WA, CAALFM_CR02620CA, GPM1, ZCF11, PDA1, NAD5, MDH1-1, CAALFM_C301540WA, LSC2, CAALFM_CR10140WA, NUC2, KGD1, PDX1, IDP1, MDH1, ATP5, AOX2, OCT1, PGK1, RIP1, IDH2, FBA1, CAALFM_C204340CA,
CAALFM_C109020WA, QCR7, TDH3, TPI1, PFK2, MAC1, COX4, NAD2, IDP2, COX2, FUM12, COX3b, CAALFM_C108610CA, LAT1, CAALFM_C103940WA, IDH1, CAALFM_C604250WA, NAD6, HXK1, PFK1, PGI1, COX13, CAALFM_C101630WA, HXK2, YMX6,
RTG1, SDH1, CDC19, RTG3, CYT1, SDH4, CAALFM_C703880CA, CAALFM_C108690WA, COX8, GLK4, COX9, CIT1, PDB1, CAALFM_C602740WA, GND1, QCR6, QCR9, SDH12, KGD2, QCR2, LSC1, NAD4L, COX6, AOX1, CWT1,
GLK1, COX3a, CYC1, ZCF2, QCR10, QCR8, GPM2, CAALFM_C603130WA, ENO1, ACO1, FUM11, MDH1-3, COB, CAALFM_C208650WA
